# increased uterus carcinoma incidence

Organism: Mus musculus
Source: Mouse Genome Informatics, Mammalian Phenotype annotations of single-gene genotypes

greater than the expected number of malignant neoplasms derived from uterine epithelial cells, occurring in a specific population in a given time period

Genes whose perturbation gives this phenotype (1):
- Pten (phosphatase and tensin homolog): Pten<tm1.2Mwst>/Pten<+> PMID:20194734

Identifier: MP:0009223
Synonyms: increased uterine carcinoma incidence
Parent terms: is a increased carcinoma incidence; is a increased uterus tumor incidence
